SLC25A22 (Homo sapiens): relations recorded in curated interaction databases

SLC25A22 interacts with AAR2 (BioGRID) [PMID 28515276]; AATK (IntAct/BioGRID) [PMID 25852190]; ABCC6 (BioGRID) [PMID 29704455]; AGO4 (IntAct/BioGRID) [PMID 19167051]; AMBRA1 (BioGRID) [PMID 30166453]; ARAF (IntAct/BioGRID) [PMID 25852190]; ARHGAP31 (IntAct/BioGRID) [PMID 32203420]; ATP1A3 (BioGRID) [PMID 26186194, 33961781]; ATXN3 (BioGRID) [PMID 29111377, 30455355]; AURKB (BioGRID) [PMID 31586073]; B2M (IntAct) [PMID 28169297]; BIRC3 (BioGRID) [PMID 30948266]; BRAF (IntAct/BioGRID) [PMID 31980649]; BRD1 (BioGRID) [PMID 31753913]; BSG (BioGRID) [PMID 33961781, 34709727]; CASP4 (IntAct/BioGRID) [PMID 17353931]; CCNF (BioGRID) [PMID 36114006]; CDK7 (BioGRID) [PMID 36042349]; CDK9 (BioGRID) [PMID 27684187]; CFTR (IntAct) [PMID 26618866, 36012204]; CLEC16A (BioGRID) [PMID 36538041]; CLN3 (IntAct/BioGRID) [PMID 20562859, 23464991]; CLN5 (BioGRID) [PMID 23464991]; CLUAP1 (BioGRID) [PMID 29615496]; CTDP1 (IntAct/BioGRID) [PMID 31240132].
SLC25A22 interacts with CUL3 (IntAct/BioGRID) [PMID 21145461]; CUL4A (IntAct/BioGRID) [PMID 21145461]; CYLD (BioGRID) [PMID 27591049]; DDX24 (BioGRID) [PMID 35864588]; DEPDC1B (BioGRID) [PMID 32203420]; DNLZ (IntAct/BioGRID) [PMID 26186194, 28514442, 33961781]; EGLN3 (BioGRID) [PMID 26972000]; ELK1 (IntAct/BioGRID) [PMID 31980649]; ERBB2 (IntAct/BioGRID) [PMID 35384245]; ESR2 (BioGRID) [PMID 29509190]; FAF2 (BioGRID) [PMID 22939629]; FBXO6 (BioGRID) [PMID 22268729]; FGR (IntAct/BioGRID) [PMID 31980649]; FHIP1B (IntAct) [PMID 34882091]; FLT3 (IntAct/BioGRID) [PMID 32707033]; GRWD1 (BioGRID) [PMID 29991511]; HIF1A (BioGRID) [PMID 27320910]; HIF1AN (BioGRID) [PMID 26972000]; ICAM1 (BioGRID) [PMID 33961781]; IKBKB (IntAct/BioGRID) [PMID 25852190]; ILK (IntAct/BioGRID) [PMID 25852190]; INS (BioGRID) [PMID 32457219]; INSR (IntAct/BioGRID) [PMID 35384245]; IPO13 (BioGRID) [PMID 33961781]; ITFG1 (BioGRID) [PMID 25437307].
SLC25A22 interacts with KATNIP (IntAct) [PMID 26714646]; KDM5C (IntAct/BioGRID) [PMID 26496610]; KIAA1549 (BioGRID) [PMID 31980649]; KIF14 (BioGRID) [PMID 31586073]; KIF23 (BioGRID) [PMID 31586073]; KRBOX4 (IntAct/BioGRID) [PMID 26496610]; LCK (IntAct/BioGRID) [PMID 31980649]; LIMK1 (IntAct/BioGRID) [PMID 32707033]; LIMK2 (IntAct/BioGRID) [PMID 25852190]; LMBR1L (BioGRID) [PMID 31073040]; LRRK2 (IntAct) [PMID 24725412, 31046837]; MAD2L2 (IntAct/BioGRID) [PMID 29656893]; MAP1LC3B (BioGRID) [PMID 33545068]; MAP2K5 (IntAct/BioGRID) [PMID 31980649]; MAPT (IntAct) [PMID 35063084]; MDC1 (BioGRID) [PMID 22990118]; MICB (BioGRID) [PMID 33961781]; MYC (BioGRID) [PMID 29467282]; NES (IntAct/BioGRID) [PMID 26496610]; NF2 (BioGRID) [PMID 26549023]; NFKB1 (IntAct) [PMID 25609649]; NFXL1 (BioGRID) [PMID 33961781]; NTRK1 (IntAct/BioGRID) [PMID 25921289, 35384245]; NTRK3 (IntAct/BioGRID) [PMID 35384245]; PAK1 (IntAct/BioGRID) [PMID 31980649].
SLC25A22 interacts with PLEKHG4 (IntAct/BioGRID) [PMID 32203420]; PRKN (BioGRID) [PMID 32929329, 35256949, 35509820]; PSMD13 (IntAct/BioGRID) [PMID 17353931]; RAB29 (BioGRID) [PMID 33961781]; RAB38 (BioGRID) [PMID 33961781]; RAF1 (IntAct/BioGRID) [PMID 31980649]; RECQL4 (BioGRID) [PMID 29229926]; RIPK4 (IntAct/BioGRID) [PMID 26972000]; RNF113A (BioGRID) [PMID 35819319]; RNF2 (BioGRID) [PMID 24457600]; RUFY1 (BioGRID) [PMID 36282215]; RYBP (IntAct) [PMID 34316702]; SDHB (BioGRID) [PMID 22939629]; SENP2 (BioGRID) [PMID 29969578]; SLC15A4 (IntAct) [PMID 32433612]; SLC16A11 (IntAct) [PMID 28666119]; SLC1A1 (BioGRID) [PMID 33961781]; SLC25A18 (IntAct/BioGRID) [PMID 26186194, 28514442, 33961781]; SLC38A1 (IntAct) [PMID 25561175]; STK32C (IntAct/BioGRID) [PMID 32707033]; TFRC (BioGRID) [PMID 34709727]; TIPARP (BioGRID) [PMID 35439318]; TMEM263 (BioGRID) [PMID 33961781]; TMPO (BioGRID) [PMID 28902428]; TMPRSS11B (BioGRID) [PMID 34709727].
SLC25A22 interacts with TNFRSF14 (IntAct) [PMID 17353931]; TNIP2 (BioGRID) [PMID 27609421]; TOP3B (BioGRID) [PMID 35748872]; TRIM28 (BioGRID) [PMID 29955894]; TRIM67 (BioGRID) [PMID 36215168]; TSC22D1 (IntAct/BioGRID) [PMID 17353931]; TUBA1A (IntAct/BioGRID) [PMID 29568061]; VAV1 (IntAct/BioGRID) [PMID 31980649, 32203420]; VIRMA (BioGRID) [PMID 29507755]; WDTC1 (IntAct/BioGRID) [PMID 26186194, 28514442, 33961781]; WRAP73 (IntAct) [PMID 17353931]; ZRANB1 (BioGRID) [PMID 35944360].